Organism: Homo sapiens
Source: Harmonizome dataset PFOCR Pathway Figure Associations 2024
Set type: pathway
Association: protein-pathway associations extracted from figures in published literature
Measurement: association by literature curation

Genes (7):
- PTEN (phosphatase and tensin homolog)
- BCL2 (BCL2 apoptosis regulator)
- BAX (BCL2 associated X, apoptosis regulator)
- NLRP3 (NLR family pyrin domain containing 3)
- MTOR (mechanistic target of rapamycin kinase)
- LBP (lipopolysaccharide binding protein)
- FOXO1 (forkhead box O1)

Set: PMC11174690__F4
PI3K-Akt signaling pathway by active ingredients in goji berries (Pathway Figure Optical Character Recognition, )
Study: PMC11174690
Link: https://pfocr.wikipathways.org/figures/PMC11174690__F4.html
